Organism: Saccharomyces cerevisiae
Source: YeastEnrichr library PPI Hubs BioGRID 2018
Set type: interaction partners of the named gene

Genes (84):
- AAD3 (putative aryl-alcohol dehydrogenase)
- ALY1 (Aly1p)
- APA1 (bifunctional AP-4-A phosphorylase/ADP sulfurylase)
- ARG8 (acetylornithine transaminase)
- ARO1 (pentafunctional protein ARO1p)
- ARO5 (Aro5p)
- ATC1 (Atc1p)
- ATG2 (Atg2p)
- BBC1 (Bbc1p)
- BPT1 (ATP-binding cassette bilirubin transporter BPT1)
- BRR2 (ATP-dependent RNA helicase BRR2)
- CDC39 (CCR4-NOT core subunit CDC39)
- CKI1 (bifunctional choline kinase/ethanolamine kinase CKI1)
- COQ1 (trans-hexaprenyltranstransferase)
- CWC21 (U2-type spliceosomal complex subunit CWC21)
- DCP1 (Dcp1p)
- DCP2 (decapping enzyme complex catalytic subunit)
- DHH1 (DExD/H-box ATP-dependent RNA helicase DHH1)
- DPH6 (diphthine--ammonia ligase)
- DSS4 (guanine nucleotide exchange factor DSS4)
- EDC3 (Edc3p)
- GAR1 (H/ACA snoRNP pseudouridylase subunit GAR1)
- HMT1 (protein-arginine omega-N methyltransferase HMT1)
- HSH49 (U2 snRNP complex subunit HSH49)
- JJJ1 (Jjj1p)
- LEA1 (U2 snRNP complex subunit LEA1)
- LSM1 (Lsm1p)
- LSM2 (Sm-like protein LSM2)
- LSM3 (U4/U6-U5 snRNP complex subunit LSM3)
- LSM4 (U6 snRNA complex subunit LSM4)
- LSM5 (RNA-binding protein LSM5)
- LSM6 (U4/U6-U5 snRNP complex subunit LSM6)
- LSM7 (Sm-like protein LSM7)
- LYS9 (saccharopine dehydrogenase (NADP+, L-glutamate-forming))
- MAK31 (Mak31p)
- MPT5 (Mpt5p)
- MTH1 (Mth1p)
- MTR3 (exosome non-catalytic core subunit MTR3)
- NAB2 (mRNA-binding protein NAB2)
- NEL1 (GTPase-activating protein NEL1)
- NOG2 (putative GTPase NOG2)
- NUP49 (FG-nucleoporin NUP49)
- PAT1 (deadenylation-dependent mRNA-decapping factor PAT1)
- PCF11 (Pcf11p)
- PEX6 (AAA family ATPase peroxin 6)
- PFK2 (6-phosphofructokinase subunit beta)
- PIH1 (Pih1p)
- PRP19 (E3 ubiquitin-protein ligase PRP19)
- PRP24 (U6 snRNP complex subunit PRP24)
- PRP3 (U4/U6-U5 snRNP complex subunit PRP3)
- PRP31 (U4/U6-U5 snRNP complex subunit PRP31)
- PRP4 (U4/U6-U5 snRNP complex subunit PRP4)
- PRP6 (U4/U6-U5 snRNP complex subunit PRP6)
- PRP8 (U4/U6-U5 snRNP complex subunit PRP8)
- QCR2 (ubiquinol--cytochrome-c reductase subunit 2)
- RPN12 (proteasome regulatory particle lid subunit RPN12)
- RPN8 (proteasome regulatory particle lid subunit RPN8)
- RPS28A (40S ribosomal protein eS28 RPS28A)
- RPS28B (40S ribosomal protein eS28 RPS28B)
- RRP42 (exosome non-catalytic core subunit RRP42)
- SCW11 (putative glucan endo-1,3-beta-D-glucosidase)
- SEN1 (DNA/RNA helicase SEN1)
- SIL1 (Sil1p)
- SKI7 (Ski7p)
- SMB1 (mRNA splicing protein SMB1)
- SMD1 (mRNA splicing protein SMD1)
- SMD2 (mRNA splicing protein SMD2)
- SMD3 (mRNA splicing protein SMD3)
- SNI445 (ribosome assembly factor SNI445)
- SNR14 (ncRNA)
- SNR6 (ncRNA)
- SNR7-L (ncRNA)
- SNR7-S (ncRNA)
- SNU114 (U5 snRNP GTPase SNU114)
- SNU66 (U4/U6-U5 snRNP complex subunit SNU66)
- SYS1 (Sys1p)
- TCM62 (Tcm62p)
- TIF6 (translation initiation factor 6)
- TOS8 (Tos8p)
- VTH1 (signal sequence-binding protein)
- XRN1 (chromatin-binding exonuclease XRN1)
- YCF1 (ATP-binding cassette glutathione S-conjugate transporter YCF1)
- YEL023C (uncharacterized protein)
- YKR104W (uncharacterized protein)

Gene list: LSM8
